Relations of Homo sapiens C9 in curated interaction databases, through Pathway Commons

C9 interacts with AGPAT1 (BioGRID) [PMID 33961781]; APOE (IntAct/BioGRID) [PMID 28514442, 33961781]; BCAR1 (BioGRID) [PMID 33001583]; C5 (IntAct/HPRD) [PMID 3624872, 30552328]; C6 (IntAct) [PMID 30552328]; C7 (IntAct) [PMID 30552328]; C8A (IntAct/DIP/HPRD) [PMID 3624872, 10346902, 30552328]; C8B (IntAct/HPRD) [PMID 3624872, 30552328]; C8G (IntAct) [PMID 30552328]; CD59 (BioGRID/HPRD) [PMID 1377690, 7523406]; CFP (IntAct) [PMID 24355864]; CFTR (IntAct) [PMID 26618866]; CLU (BioGRID/HPRD) [PMID 8345200]; CST6 (IntAct/BioGRID) [PMID 28514442]; FN1 (BioGRID) [PMID 23750785]; KLK10 (BioGRID) [PMID 33961781]; LAMTOR5 (BioGRID) [PMID 23241634]; MPO (IntAct) [PMID 24355864]; RHBDD1 (BioGRID) [PMID 33961781]; SOD1 (IntAct) [PMID 32814053]; UBE2U (BioGRID) [PMID 33961781]; WDR5 (BioGRID) [PMID 33022573].
C9 is in a complex with C6 (IntAct) [PMID 14681455, 26489954, 26841837, 30552328, 34667172]; C7 (IntAct) [PMID 14681455, 26489954, 26841837, 30552328, 34667172]; C8A (IntAct) [PMID 14681455, 26489954, 26841837, 30552328, 34667172]; C8B (IntAct) [PMID 14681455, 26489954, 26841837, 30552328, 34667172]; C8G (IntAct) [PMID 14681455, 26489954, 26841837, 30552328, 34667172].